Gene set: lmx1a
Organism: Homo sapiens
Source: Harmonizome dataset GeneRIF Biological Term Annotations
Set type: biological term
Association: gene-biological term associations from literature-supported statements describing functions of genes
Measurement: association by literature curation
LIM homeobox transcription factor 1, alpha. This gene encodes a homeodomain and LIM-domain containing protein. The encoded protein is a transcription factor that acts as a positive regulator of insulin gene transcription. This gene also plays a role in the development of dopamine producing neurons during embryogenesis. Mutations in this gene are associated with an increased risk of developing Parkinson's disease. Alternate splicing results in multiple transcript variants. [provided by RefSeq, Feb 2012] (NCBI Entrez Gene Database, 4009)

Genes (7):
EZH2, LMX1A, LMX1B, NR4A2, PITX3, SP1, SPP1
